Organism: Schizosaccharomyces pombe
Source: Gene Ontology annotations
Aspect: biological process
Evidence codes: IBA biological aspect of ancestor; IEA electronic annotation; IGI genetic interaction; IMP mutant phenotype; NAS non-traceable author statement

Genes annotated directly (11):
- rfc2 (DNA replication factor C complex subunit Rfc2): involved in, NAS PMID:16040599; NAS PMID:20505337; IEA
- rfc5 (DNA replication factor C complex subunit Rfc5): involved in, NAS PMID:16040599; NAS PMID:20505337
- hsk1 (Dbf4(Dfp1)-dependent protein kinase Hsk1): involved in, IGI with cds1 PMID:11359920; IMP PMID:11359920
- elg1 (DNA replication factor C complex subunit Elg1): involved in, NAS PMID:16040599
- rfc4 (DNA replication factor C complex subunit Rfc4): involved in, NAS PMID:16040599; NAS PMID:20505337
- rfc3 (DNA replication factor C complex subunit Rfc3): involved in, NAS PMID:16040599; NAS PMID:20505337
- rad9 (checkpoint clamp complex protein Rad9): involved in, IBA
- cdt1 (DNA replication licensing factor Cdt1): involved in, IBA
- rad17 (RFC-like checkpoint protein Rad17): involved in, NAS PMID:20505337
- swi1 (replication fork protection complex subunit Swi1): involved in, IBA
- swi3 (replication fork protection complex subunit Swi3): involved in, IEA

Shown not to apply (1):
- srr1 (SRR1 family protein, DNA-repair associated protein, Srr1, conflicting annotations across species): involved in, IMP PMID:37237082

Complexes and other annotated entities (2):
- DNA replication factor C complex, rad17 variant: involved in, NAS PMID:20505337
- DNA replication factor C complex, elg1 variant: involved in, NAS PMID:16040599

Further genes annotated to more specific terms (11):
ctp1 crb2 rad24 dfp1 rad4 rad1 mrc1 rad3 hus1 cds1 mus81

GO term: DNA replication checkpoint signaling
A signal transduction process that contributes to a DNA replication checkpoint, that prevents the initiation of nuclear division until DNA replication is complete, thereby ensuring that progeny inherit a full complement of the genome.
Identifier: GO:0000076
Synonyms: DNA replication checkpoint; signal transduction involved in DNA replication checkpoint
Parent terms: is a DNA integrity checkpoint signaling
Child terms with annotated genes: mitotic DNA replication checkpoint signaling (15); meiotic G2/MI DNA replication checkpoint signaling (3)
